# Sodium-activated ion channels (NAAIC)

Organism: Drosophila melanogaster
Source: FlyBase gene groups

Sodium and voltage-activated large conductance potassium channels (BKNA) (1):
- SLO2 (slowpoke 2)

Identifier: FBgg0002024
Parent terms: subgroup of Inorganic ion-gated ion channels (IGIC)
Child terms with annotated genes: Sodium and voltage-activated large conductance potassium channels (BKNA) (1)
